# opisthorchiasis

Organism: Danio rerio
Source: Alliance of Genome Resources disease annotations
Evidence codes: IEA electronic annotation

A parasitic helminthiasis infectious disease that involves parasitic infection of the liver, pancreas and gall bladder by Opisthorchis viverrini or Opisthorchis felineus. The symptoms include dyspepsia, abdominal pain, diarrhea, constipation, hepatomegaly, cholangitis, cholecystitis, and cholangiocarcinoma.

Associated genes (1):
- actr3 (actin related protein 3): implicated via orthology, IEA based on ACTR3 (Hsa)

Identifier: DOID:13768
Synonyms: infection by Opisthorchis; opisthorchiases
Parent terms: is a gallbladder disease; is a pancreas disease; is a liver disease; is a fasciolopsiasis
